Pathway: Blood group systems biosynthesis
Species: Rattus norvegicus
Database: Reactome, Enrichment Map gene sets
Identifier: 10186999
Note: members projected from human orthologs

Genes (15):
- Abo2 (histo-blood group ABO system transferase 2)
- Fut9 (fucosyltransferase 9)
- Fut2 (fucosyltransferase 2)
- B3galt5 (Beta-1,3-galactosyltransferase 5)
- Fut1 (fucosyltransferase 1)
- Fut4 (fucosyltransferase 4)
- B4galnt2 (beta-1,4-N-acetyl-galactosaminyl transferase 2)
- B3galt4 (Beta-1,3-galactosyltransferase 4)
- Fut7 (fucosyltransferase 7)
- St3gal3 (ST3 beta-galactoside alpha-2,3-sialyltransferase 3)
- St3gal4 (ST3 beta-galactoside alpha-2,3-sialyltransferase 4)
- B3galt1 (Beta-1,3-galactosyltransferase 1)
- St6galnac6 (ST6 N-acetylgalactosaminide alpha-2,6-sialyltransferase 6)
- St3gal6 (ST3 beta-galactoside alpha-2,3-sialyltransferase 6)
- B3galt2 (Beta-1,3-galactosyltransferase 2)
